PD084591
Homo sapiens, Probes & Drugs

Targets (4):
- CTSB (cathepsin B): biochemical pActivity 5.05
- CTSK (cathepsin K): biochemical pActivity 8.96
- CTSL (cathepsin L): biochemical pActivity 6.0
- CTSS (cathepsin S): biochemical pActivity 6.72
